microRNA set: Ap1g1
Species: Mus musculus
Database: miEAA, miRTarBase mature

microRNAs (9):
mmu-miR-199b-3p, mmu-miR-199a-3p, mmu-miR-758-3p, mmu-miR-181a-5p, mmu-miR-181b-5p, mmu-miR-1958, mmu-miR-466f-3p, mmu-miR-181c-5p, mmu-miR-181d-5p
